# Abnormal B Cell Proliferation MP:0005153

Organism: Mus musculus
Source: Enrichr library MGI Mammalian Phenotype Level 4 2024
Set type: genes associated with a phenotype
Resource: http://www.informatics.jax.org/

Genes (10):
- Bcl2l11 (BCL2 like 11)
- Btk (Bruton agammaglobulinemia tyrosine kinase)
- Cd22 (CD22 antigen)
- Fcer2a (Fc receptor, IgE, low affinity II, alpha polypeptide)
- Ighm (immunoglobulin heavy constant mu)
- Il6 (interleukin 6)
- Polm (polymerase (DNA directed), mu)
- Smad3 (SMAD family member 3)
- Stat6 (signal transducer and activator of transcription 6)
- Traf5 (TNF receptor-associated factor 5)
